NIPAL2 (Homo sapiens): relations recorded in curated interaction databases

NIPAL2 interacts with ADRB2 (IntAct/BioGRID) [PMID 28298427]; DDX39A (BioGRID) [PMID 32393512]; ONECUT1 (BIND) [PMID 14988562].